Organism: Homo sapiens
Source: Harmonizome dataset Heiser et al., PNAS, 2011 Cell Line Gene Expression Profiles (part 2 of 3)
Set type: cell line
Association: gene-cell line associations by differential expression of gene across cell lines
Measurement: gene expression by microarray

High expression, continued:
TGM7, CD248, TRAV20, B9D2, NEDD9, SUSD6, TSPOAP1, ZNHIT2, CDH19, ASPN, SV2B, KRT40, MRPL13, TCERG1L, OR7A10, TOM1, PYDC1, DOK6, CD8A, FRMPD1, IGHM, SCN1A, OVGP1, ROR2, LRRC31,
LIM2, IDI2, RHBDD3, TRIM60, ANKK1, MRPS21, TMEM88, KLHDC7B, ABHD4, OR51I1, IL16, TMED6, GPR143, MAGEB6, TSSK6, KLRC4, NKX6-1, VSIG1, MAGEC3, CMKLR1, STARD3, LYG2, SCYL3, DPYS, CIBAR2,
WDFY3, JAKMIP1, LRFN2, EGLN3, TAAR1, NCSTN, SGCA, SCG5, TAOK1, CYBB, ISL1, CUEDC1, IL36R, CILP, INSL6, ACTL8, SLC16A14, DNALI1, GGPS1, NOD2, PIPOX, SLC2A10, IRF8, UNC93A, DLGAP1,
GIPC2, SPATA1, OR4C12, IL31, PTPRA, KLF14, THTPA, CHST4, CCN5, CD300A, CBX6, DRD2, EPS8L3, SLC44A4, WFDC10B, HYAL4, ZNF233, OR1J1, GABPAP1, GSG1L, VASN, ZFYVE21, CAMKK1, RPL31P10, KCNK3,
OR9A2, ARV1, ADCYAP1, TBC1D21, OLIG2, SCN2B, SLC38A4, NLRP11, CD200R1, MAP4K1, IFT20, NOL4, CLC, PFKFB3, SLC15A2, MYH2, MTMR3, SAMD12, GDAP1L1, PTF1A, OR5M8, DUOXA2, GOLGA5, CHST9, AFF2,
DNASE1L3, KHDRBS2, ADGRG5, DEFB129, CCDC62, GDF6, OR10G9, CPO, NOX4, LRRC56, DEDD2, KIF17, AVP, CDO1, GABRG2, GPR37L1, CR2, NEFM, RDH8, TP53INP2, HEMGN, MTNR1A, KCNJ13, PDE6B, DAP,
VAX1, OR4D2, ETHE1, GIMAP8, HHIP, RBCK1, CCNG2, MAGI1, ARHGDIB, CRNN, NPFFR2, KLF9, OR6C76, APCDD1L, UPP2, KCND1, DLX4, CAPN6, TBPL2, COMT, CSF2RB, GAS2, PCYT1B, FABP4, PRRG2,
VWA3B, PCNX2, TESK1, CD151, CHCHD5, HDAC4, UBE2Z, AEBP1, OR8K5, CD80, AUTS2, JTB, LBX2, AVPR1A, BMP10, SLC25A21, OR2B2, SEMG2, PCSK2, CCDC140, SOX21, APOBEC4, TMEM35A, CYP19A1, GBP2,
OR5I1, ICAM5, TCAP, THY1, DLEU7, PTPN23, MMP9, LAT2, MAN1C1, RNF11, ATP2B1, BEGAIN, PAX7, ADGRL4, DAND5, UBE2V2, OR56A4, ACMSD, SLC17A1, KCNV2, PMP22, CTSD, IHO1, LSAMP, SLC34A1,
TINAG, SEMA4B, MUSK, GP1BA, LZTS1, TCL6, MYF5, ADAMTS14, SH2D3C, CDH7, DIO3, ELMO1, WFDC5, MAX, GOLM1, CYP17A1, CYP11A1, OPN5, ABCA6, WFDC8, ELMOD1, BEST3, GPC2, RPL3L, RASIP1,
CAT, COG7, KISS1R, DNAJA4, MPZ, ODAM, CHRM1, ZBED3, LAMA2, THBS2, OR1Q1, CSN3, CPN2, KISS1, GALNT7, SNCAIP, FOXR2, NFIA, DOK5, SEC31A, MRGPRD, PTPRN, IL4I1, CXCL5, TMPRSS3,
SLC24A4, ERGIC1, OR8U1, IQUB, CAMKV, CILP2, KLC4, MGLL, ACSL6, KRTAP3-1, ADCY6, LPO, DNAJC5B, KRTAP6-2, FLT4, ANKRD9, CEACAM5, TSNARE1, BCDIN3D, IL22, RABEP2, TPD52L3, ABCB1, MAML3, MS4A6E,
C1QB, LRRC17, MXD4, LY96, DMRTB1, FGF18, PTN, ITGA7, DEUP1, PTCRA, ARSG, ATP8A1, CDS2, FILIP1, SCRT2, TMEM9B, ADAMTSL3, FBXL22, CNTN3, REEP5, UBE3B, FNTB, SLC10A4, IKZF3, EFHC2,
LITAF, NLRP14, RNF212, KIRREL2, ANGPTL2, B4GALNT2, SLC67A1, TRPM2, KREMEN1, DNASE2B, CCL13, NPY2R, CDH6, FGFRL1, PRSS27, SHROOM3, DAB1, ALPL, TAS2R10, WBP2NL, KIR3DX1, TGFB3, TRIM55, HEATR4, FTHL17,
PRKCH, POU2F2, LAMC3, IRF7, TMOD4, PLP1, SLC60A1, KCNK12, NLRP6, ASB18, DCST2, UBE2U, ST6GALNAC1, F5, ZFPM1, CREB3L1, ITLN1, TLE6, INHBB, LIMCH1, SLC28A1, APBA3, OR10V1, FLT1, SPRY1,
CREM, PRPF40B, SLC7A8, CCNI, NT5C1A, SPAG6, CAMK1G, GAS2L2, OSR1, PLSCR2, PSMD5, RHOH, NLRP13, WDR31, RNF186, PALLD, DLG2, EFHB, OR10R2, TYSND1, CTNNA2, ZBTB45, LPP, TPRX1, GBP3,
LY6G6D, WDR41, SNX27, TAFA5, ELMO2, GLCCI1, GPR25, LCN9, ATOH8, WDR37, MS4A6A, LTK, WSCD1, CDH26, HK1, SPINT1, FCRL1, CLDN11, ALDH16A1, CLU, ECE2, LRIG1, TTLL6, GDF5, SLC40A1,
ZNF576, MYLIP, GIMAP1, ANXA6, ANKRD22, MAGEB1, RD3, SLC26A3, ZMAT1, F11R, TIGD3, PSMF1, MLPH, HHAT, SLC47A2, TNFSF14, CD93, NCOA2, ABO, SYVN1, OFCC1, MYO5C, CABP4, GAL3ST1, ALG12,
INPP4B, OR5M3, CLDN15, MBL2, AQP1, BCL2A1, TUFT1, HIC1, CADM4, ITLN2, NR4A3, CORO2B, TMEM175, FZD8, ISCU, PPP2R2C, CSF3R, BIRC8, MUC7, OSBPL5, ASB8, SPATA3, P2RY6, NPY, SEMA3E,
SLC7A14, GNGT1, GADD45G, DECR2, PHPT1, BCAS3, AGXT, SLC13A4, VASP, KLHL20, ABHD11, CPT2, COL5A3, TMEM116, BAG3, DPT, RAB3IL1, IGLV1-47, HTR6, TERT, ZBED5, HTN3, FOXD3, BBC3, LRRC55,
SELENBP1, PRPH2, ZDHHC1, GPC4, DNASE1L2, MAGED1, DUSP6, TARS3, MS4A12, OTUB2, POPDC2, APOBEC3H, LRRC41, CORO2A, HOXD3, IL6R, CLMN, MID1IP1, CRADD, ADD1, EPHA10, HOMER3, CPA1, PGC, SGCZ,
CD1C, XCR1, PHLDA3, C4BPA, PDZD2, NLK, POU3F3, KLHDC8B, MLN, MAPK15, OR2A12, TCF21, SLC41A3, SERINC2, NHLH1, FCRLB, HSPB6, CRYGB, EPN3, DCX, COLQ, SYNGR1, RAP2B, NXF3, STX19,
LMOD1, LENEP, COBL, ATP6V1A, CLDN4, FGF19, TCTA, ALOXE3, HSD17B13, NFATC1, FAM234A, ADAMTS8, TSPAN13, PIK3R3, KIFC2, PLCB4, TRPS1, TMBIM4, LYSMD2, SCAMP4, LRRC30, DNASE1, SLC44A3, ADAMTSL1, STAT6,
ARFGEF1, SHANK2, MBD5

Low expression (3707):
RFC4, MRPL39, GGH, GABPA, PTMA, RPS2, LSM5, H2AZ1, CSE1L, CCT8, POLD2, SND1, HMGN1, KPNB1, PMS2, ALG10B, EBPL, XPO1, ZNF419, DBF4, NARS2, ALG10, ATP5PF, CENPH, ATP5PO,
USP16, CEP57, DDX18, ING3, DYRK2, SUZ12, RPL35A, TPI1, TUBA1B, RPSA, EI24, PUS1, MELK, TOMM40, RPL18A, RPL22, RPS21, DND1, YTHDF2, TMEM183A, BOLA2, PA2G4, COQ3, CDC6, CHEK2,
AURKAIP1, MRPS15, FRG1, RPL38, RPS25, CDC42, TCP1, RP9, MRPL30, SP4, AHCY, HNRNPL, FIGNL1, UQCRFS1, RPL7A, RAN, EXOSC2, EIF5A, PRMT6, CS, SMPD4, NFATC3, EZH2, SYNCRIP, DDX41,
RPS20, LYPLA2, KARS1, UTP4, SDHA, TXNL4B, RPL13, VPS25, RRM2, AFG3L2, RC3H2, MED10, RPL12, TBCCD1, SNRPG, INTS4, HSPD1, BANP, PBX2, MED1, SET, TIMCC, RPS28, CLNS1A, RPE,
DVL1, EFTUD2, LRRC37B, CNOT7, PLSCR1, NOC2L, DLST, DHODH, GMEB1, FAM76B, LSM3, LRPPRC, FCHSD2, PCBP2, RPL41, ANAPC1, RANBP1, NUDC, ATAD3A, UTP6, EIF3I, MED17, NUP85, CENPN, THOC3,
ZFP1, ACTR2, YWHAE, SLC25A24, CEP72, HMGN2, PPP1CC, LCE3E, FOXN2, OLA1, U2AF1, CNOT9, SF3B3, PPP1R8, NDUFV2, PGAM4, UQCRH, PRPF40A, SRRM1, SDHD, CDC25C, MTHFD1, XRCC3, YWHAQ, RBMX2,
RNF138, SLC25A5, MAD2L1, NEDD1, PNPT1, ATF1, REXO4, NBN, MATR3, FBXO5, YBX1, EXOSC3, TRAPPC2L, PPIA, RPL35, POLE3, ZNF207, TCEA1, WTAP, MLF1, PDSS1, METAP1, ATP5MG, ATAD3B, DDX11,
SSH2, RPLP0, SENP1, MAZ, THOC1, RPS12, TCF24, RNF151, ENO1, HSBP1, SENP3, TIMM8B, METTL1, CPNE1, PSME2, RPS19, CDK4, PRKCI, NUP160, NUTF2, TIPIN, TRAPPC3, SLC4A1AP, NUP37, NOB1,
RAD51, VPS4A, XRCC2, PICALM, CHCHD3, HNRNPA2B1, RSF1, PPIF, RPS10, ZNF670, RPS15, DDX19A, CKS1B, ATAD5, FKBP1A, RPS7, MIX23, CYB5B, FANCL, BUD13, WIPF2, RBMX, HMGB1, TSLIG3B, METTL5,
ZNF121, NUP205, TRIP13, SEPHS1, H2BC12L, RPL37, DNAJC7, RPS3A, RPS3, TUBG1, TPD52L2, TTC27, CEBPZ, NUP50, USP37, SUMO2, RPL7, IGLV3-1, NUP107, AGK, PAPOLG, DYNLL1, COX11, RPA2, ASNSD1,
RPL8, METTL2B, SDC4P, GMNN, SMU1, RBM25, BOLA3, DNAJC8, SEH1L, GINS2, RPL31, TCERG1, NUFIP1, SURF2, MND1, MRPS7, NUP188, THAP12, PRIM1, POLD3, EEF1B2, WDR12, TERF1, YEATS4, AURKA,
PHACTR4, NCAPH, PKD1, PSPH, MRPS31, OR2A1, CPSF3, ANKRD49, RPS4X, RNF25, DLAT, SNRPA1, EXOC5, EIF4A1, CIAO2B, HASPIN, FCF1, NOLC1, GCSH, PIF1, H2BC13, ATP5F1A, ISCA2, BRMS1L, ARL5A,
PDIA4, RCC1, TARBP2, EIF2S2, OCM, RPL21, SHMT1, ZBTB12, ATP6V0A1, GOSR1, MYBL2, PGAM1, XRCC6, GMPS, ATXN7L3, RIF1, NOAZFP, SETD1A, DRG1, ZNF69, DDX27, STMN1, P4HB, EXOC3, MRPL49,
ATP5PD, H2AC20, TLK2, H2BC8, USP25, WDHD1, H2BC9, UBE2C, CRLF3, RPL7L1, USP42, SERBP1, NACA, REEP4, TMSB10, CDK5RAP1, SASS6, SPIN4, WASF2, NCAPG2, TUBA1C, ADH5, PLK4, GOLGA8B, RPL39,
EEF1E1, R3HDM1, CBFB, RPL5, PRPF38A, RPL14, COMMD8, MED27, NBR2, TAF3, ZBTB40, EIF4E, CHORDC1, RPL37A, GART, TAF15, BRD9, MAP2K2, LCN12, HMGA1, ELOC, DAZAP1, LCE1D, RPS26, LSM6,
SF3A3, FOXK1, NUP88, DCK, KIAA2013, ZNF273, RBM39, SPCS2, MITD1, PAFAH1B2, SNW1, CEP152, HMGB2, MRPS5, CALML6, USPL1, MEMO1, PRELID1, CWC15, BCS1L, MRTO4, FAM86B1, SELENON, HYOU1, TUBG2,
XAGE2, CCDC138, GOLGA8A, EHBP1, GOLGA8G, NOL11, ARL6IP6, SMC2, MED22, PWP2, TUBA3C, D2HGDH, ZC3H12D, CYCS, SUCLA2, TSPAN11, DGKZ, STOML2, ZNF621, NASP, PPP2R3A, POLRMT, RPUSD4, ZNF550, THYN1,
CCDC74A, MRPL22, METTL6, TXLNA, UBA52, DONSON, LSM12, RAB13, KIFC1, RPL26, WDR82P1, CDC7, EME2, SLC25A11, FAM3C, NADK, ZSWIM7, RFC3, CEP192, MRPL2, EVX2, RPL36AL, EXTL2, BUD31, BYSL,
RAD51AP1, EIF4EBP1, RNPC3, PMS1, CLPX, BNIP2, GRPEL2, NUCLEOLIN, GIT1, PFN1, HES2, SUPT16H, NOL9, TIMM9, TIMM10, SSU72, PDCL3, RPS26P10, CCDC25, SMN1, SSB, ASNS, FKBP1C, KHSRP, PTDSS1,
DNAJC11, IGLV3-12, CHMP5, EIF2AK4, ZNF134, OR2T2, TK1, MAPRE1, DMRTA2, RPL36A, CHEK1, RNASEH1, PSMB6, MRPS22, KRT33A, UHRF1, EIF2AK2, MAGOH, CDC27, TFAM, CENPO, ADAT2, ZNF773, DEPDC1, MAST3,
ZNF74, NUP35, ATAD3C, HEATR5B, CEP295, DNM1L, TLK1, ARMC1, LDLRAD2, USP45, RPLP1, CEP78, CHCHD7, IMP4, HNRNPU, ZNF182, PPA1, GSTCD, CALHM6, NDOR1, ZNF699, RNGTT, SDHB, TMPO, TIMM44,
DDX50, TTF1, CCDC77, SSBP4, RPL32P3, TULP3, CHCHD2, CHAF1B, ATP5F1B, ELOA, ANKRD24, RBBP8, SNRPD2, MRPS33, R3HCC1, GCN1, SRGAP2, GNL3L, CCT4, RAB10, TRIM66, PHF23, NUS1, EXOSC8, RBM17,
FBXL15, ETF1, STIL, IPMK, LEMD2, ING5, CREBZF, MTF1, ZNF432, XPNPEP1, PPP2R3B, CHD8, RPL32, HES5, RRN3, WDR43, NFKBIE, NDC80, NDUFA5, MYH16, RNF215, MTIF2, CIP2A, NOM1, TP53I13,
NCF1C, MPHOSPH6, UBE2G1, RPL19, FANCM, GTPBP2, TROAP, ZBTB24, TDG, FKBP8, MYL6, LIN52, ESCO2, RPS9, MRPL44, ZNF487, MSTO1, MEPCE, DHX9, RARS1, TAGLN2, SLC7A5, FBXO41, RPP40, TMEM161B,
HSPA8, DKC1, PRMT5, RPS14, ABCE1, DGUOK, MDH1, IFRD1, BRCA2, H2AZ2, PIMREG, EIF1AX, PRKCSH, LYAR, OBSL1, HEMK2, WDR38, ARID2, CTDSPL2, UPF2, SEPTIN7, RNPS1, HES3, ASH2L, RPS8,
TMEM89, CBX3, RAB6A, ERP29, KRTAP4-7, BMS1, PPIH, ZWINT, ABCF2, DPRX, METAP2, MKNK1, SRBD1, RPL10, CCT6A, MAT2A, PRIM2, RPL36, MRPL3, NCAPD3, PCYT2, RCCD1, SNRPC, PBX3, PPP3R1,
GTF3A, DUX4, TTC9C, DNAJC19, PIN4, DHRS4, PTPN2, DDOST, DENR, UTP20, GARS1, CCNL2, IMPA1, GJA8, ALMS1, PPP1R14B, FAM133B, MRPL52, MBD3L2, ARL13B, FBXO11, OGFR, DNAJC9, RAB12, USP10,
ERFE, PRCD, PLEKHM2, HBS1L, MAPKBP1, ATP5PB, HS3ST6, GTF2H1, SETD5, LRFN1, ZNF33A, ATXN2L, HNRNPR, FUBP3, RPS15A, PLCXD1, AQP12A, LPIN3, KRTAP5-3, DDX10, MIS12, POT1, SLC25A15, MRPL47, TTK,
OTUD4, GINS4, HSPE1, POLR3H, PSAPL1, MPHOSPH9, KPNA6, POFUT4, OR2A5, TTL, TPRKB, IMPDH1, FANCB, CDRT15, OR6B2, ZFAND1, DHRS4L2, CCNB1IP1, MRPL10, CLCN5, TOMM34, PPP4R2, UNK, SSRP1, SUMO1,
TBC1D25, POLR2D, VRK1, UTP11, PAFAH1B1, EP400P1, DCPS, ARID1B, CLSPN, PMPCA, CCNQ, PHF14, C1QL3, MRPL1, FAHD2B, ANKRD36, ANAPC2, FOXB2, THAP5, PCNP, NIP7, BAZ1A, ZNF527, ENTR1, BRD4,
ANP32B, UBE2J2, KRTAP9-9, CHD7, BTF3, MTRF1L, RNF181, ZBTB39, NFU1, PABPN1, PTGES3, EXOSC9, PRPF38B, METTL8, CACYBP, SMCHD1, TRIAP1, NARF, RFPL2, DMWD, EIF2S3, SNX17, DBT, SLC4A2, RPL11,
TTC24, LYPLA1, MRRF, CDC42SE2, DDX19B, TMEM64, STIP1, IRAK1, PRELID3B, A3GALT2, NCAPG, NEIL3, ARPC1A, FXR2, SSBP1, CAPZA2, METTL4, NUP214, PARN, KCTD21, CDC25A, DDT, RFC2, DDX6, NUDT15,
PARP2, HIGD1A, SLC35D3, SP3, TXNDC16, SPG21, CROCC, NOTUM, RCOR1, ZBTB26, ESRRA, RPS16, PARG, PRPSAP2, PDAP1, TMEM14B, CDC26, ZSWIM4, ALG1, VDAC2, SON, LIN9, FOXD4L1, SHQ1, ARL16,
IGHMBP2, PEF1, TGS1, B4GALT1, SPRR2F, ZNF558, STYX, KCNA1, PDIA6, ORMDL1, LIMS3, WDR18, PTCD3, SNRPF, PHF6, SOHLH1, UNCX, EXOSC10, PAXIP1, RNASEH2A, SLC8A2, TMEM120B, URB1, RPAIN, TPT1,
NGDN, COX7C, BTBD6, SSR1, AUP1, KLHL11, COPS3, PGM2, RBM28, MRPS17, VTA1, NDUFB3, CETN3, RNF111, RALGDS, BRCA1, EIF3B, SUGT1, TRIM16L, XPOT, MTHFD2, ZNF354B, RBM15, CCDC43, CCNB2,
API5, CCT7, VTI1B, SIRT7, TSLIG3A, SRM, RPL9P7, XRCC5, BAG4, TOPBP1, CEP126, SUCLG2, TRUB2, MRPL35, COX5B, LSM8, XCL2, DPF2, ARPC2, AGBL3, ATP1B3, OPA1, PLPBP, USP35, PFDN5,
THUMPD2, ROCK1, TSN, GRK6, FAM53C, DCLRE1B, PAICS, SLC16A11, POLR1C, L2HGDH, RER1, HDDC2, ZNF708, KIF4B, TMEM186, RBM34, RFWD3, SNRPA, MBD4, IGBP1, CAMSAP1, DHRSX, PTPN11, ZC3H15, SGO2,
PCDHA3, HDAC2, ACD, TOMM7, GRIPAP1, SH3GL1, CYP51A1, NAP1L1, POM121, ZNF594, TTC21A, NACAD, PES1, TIAM1, AGTRAP, H4C7, ZNF267, COQ10A, CDC20, G3BP1, GTPBP10, KIF2A, BIRC2, HBA1, UTP14A,
TUFM, COX7A2, HSF2, MST1, LCE1E, GLRX3, NEU4, DDHD1, WIZ, TMEM38B, YRDC, HERC2P2, ZNF142, RFC5, BRPF3, SPC25, RNF214, CUL5, HDAC3, IMPACT, H2AC8, TWF1, FANCI, ASMTL, FASTKD4,
ZBTB44, POLR2E, RPLP2, ATPAF1, ZWILCH, GABARAP, ZNF674, STRAP, IQCB1, ARMC10, PCF11, CDCA5, ZDHHC20, TIMM8A, PIAS4, CXXC1, TRAIP, AGPAT5, SENP5, CCDC59, MICAL3, INTS12, STXBP1, CISD2, PPFIA4,
ZNF107, GLTP, EIF4H, SLC25A39, DHX57, TTLL5, EEF1A1, LCE5A, IGHG1, SAXO6, DDX52, ZRSR2, KRTAP5-5, PTAR1, IGKV4-1, MEGF6, EIF1, MRPS18C, INTS6, MTRF1, MAP4K5, SURF4, TIMM23, HSP90B1, ZNF7,
WDR36, CENPK, VN2R1P, H2AC21, MYO1G, ZNF208, RFNG, PUS7, CENPP, C1QBP, RAB43, GOLIM4, POLR2J, CRYBG2, SNRPE, FANCA, DENND2A, TBPL1, MRGPRG, UQCRB, ZNF75A, UBE2S, GRIP2, MORF4, CKAP2L,
LMTK3, RAP1B, OTUD1, TAF1, RAB3GAP1, RWDD1, AK2, TSPY2, KIR3DL2, PTTG1, TPM3, PPM1G, VBP1, SOS1, RUVBL1, NIF3L1, SETD1B, RAC1, SUPV3L1, MRPL14, ROCK2, RCC2, SLC71A3P, PLRG1, SUMF2,
ATP5MF, WDR45, RHOQ, KIF26B, WDR89, ZNF16, FAM90A25P, E2F7, ZFP64, CDC23, RPA1, NEDD8, RACGAP1, PPIG, UBQLN4, EDC4, ITPRID2, OR1E2, HMGN3, SNRPD1, ATP5MK, CDK5RAP3, ZBTB9, ACTL6A, AFMID,
PPP2R3C, STT3A, CISD1, ZNF79, CENPI, THAP4, RPL30, MED6, TRMT5, DHX33, OTUD3, ALG8, THRAP3, TYMS, DDX49, TRUB1, NAPSB, KSR1, SLC7A6, HNRNPA1, FAM24A, CDV3, ZNF561, PLAC8L1, ESCO1,
CAMLG, ZNF37A, TPX2, PEX5, GOSR2, ZNF391, NPAT, EHBP1L1, COX5A, LRRC58, RMND1, ACAT1, GBX1, LRRC40, CCT2, NLE1, SGO1, MRPS16, DPM1, DOK3, ZNF33B, CPSF4, ZCRB1, INTS1, PILRB,
NOMO3, ITGB1BP1, CRYZL1, TEX10, CLN6, ATP5IF1, DEK, PRDM12, DNAH6, TMEM50A, SCLT1, PLAGL2, PTCD1, FAHD2A, JMJD6, TBP, MICAL1, PDCD2, NOMO2, MCM7, ANKIB1, ARID3B, BUB1B, FKBP9, CENPA,
PANX1, TOR1A, SIN3A, DUSP28, KGD4, GTF2H3, CDCA7, DEFB103A, VDAC1, KHDC4, OPN1MW, PPAT, VPS50, LCE4A, RAB42, SHOX, SMC3, SSR3, NRBP1, SLC2A6, SLC35E2A, OR2S2, NOL8, DISP3, PLCG1,
BRMS1, RAD54L, FOXO3, MAP2K1, LCE3A, TAS1R3, E2F4, RASA4, XPO7, GTF2H2, GPR108, COG4, NUP153, TTC21B, PSMC3IP, CHD1, CHMP4A, SMC5, HMGB3, CIAPIN1, UBE2E2, ZNG1E, RAD18, APEX1, ZNF202,
IGLV3-9, ARHGAP21, QRSL1, CST9L, RBM33, ERCC3, AK1, ZNF599, KIF18A, THG1L, ZNF428, RC3H1, TBC1D13, ADAMTS13, RPL3, POLE2, PLEKHA3, SLC25A33, PPP1R3E, DNMT1, SEC61G, OR2T35, ZNF628, RCC1L, AKR7A3,
PRMT7, SUV39H2, KBTBD2, H4C1, TARDBP, DTX2, RNF8, OXSR1, MRPL37, BRIP1, PALB2, WDR59, GTF2A2, MCTS1, SOAT1, ARPC5, SNX6, SLC71A2, ZBTB34, UBE2M, SLC25A30, HP1BP3, ELF2, SHMT2, RPL26L1,
KIR2DL4, H2AC14, DNAJA1, EED, BMP2KL, NKRF, RPS17, PCDHA7, TNN, APOC1, TAF1L, OR1L4, RBL1, TYW1, HSP90AB2P, UBE2F, PRPF3, AKR7A2, SCFD1, RMND5A, AMD1, DLEU2L, CNOT10, ZNG1A, TXN,
NCF1, NUDT1, DCLRE1C, MLH1, PABIR2, FKBP15, CSAG1, LTV1, PIGU, ZNF772, SEC11C, KATNA1, AASDHPPT, MYSM1, KRTAP5-1, LETM1, SNTG2, PRDM6, GGNBP2, CDCP2, POLM, CIZ1, SMURF1, AKAP10, FBRS,
ASB3, ACTR6, TTC7B, CNP, KIAA1614, SLC7A6OS, UTP15, ZNG1B, VSIG8, CDK7, ZBTB35, STXBP3, ZBTB48, NOP53, GNG10, SNX16, TRIM73, H3-3A, BCLAF1, OIP5, CHMP4B, OSBPL1A, AGRN, ME2, SBDS,
IQSEC2, SYPL2, NUDT22, RIPK2, MRE11, MCM10, PIGA, MTREX, HNRNPA0, RWDD2B, MUC3A, TOP1, DVL2, FRRS1, UBE2D3, OTUD6B, TSR1, DBNDD2, AMY1A, HSD17B7P2, ARRB2, PRR13, ASXL2, PSMC6, DFFA,
HSPA9, CDCA8, OSGIN2, LHX5, ZNG1C, PLK1, PRMT1, NDUFA9, RHOT1, NR6A1, NFS1, FOXM1, EDF1, BIRC5, HEATR5A, UPF3B, KIF2C, AP3S1, MPHOSPH10, OR5K2, SYNPO2, USP1, MRPL15, SVBP, RBM22,
ZNRF3, RPP30, LCE2B, TIA1, KRTAP4-12, PAIP2B, RPL27, RBM27, CAD, SLC25A14, LRRC37A2, USP15, KRT42P, IGLV2-11, DNAJB11, LCE3B, DDHD2, CENPQ, SERF1A, TOP3A, LPA, TIMELESS, KRT8P12, VRK2, GUSB,
DHX36, ASAH2B, FOXRED1, TUT1, ZNF629, ZNF658B, MTA3, ZNF648, INTS11, ATG2A, SORD, COX6B1, PTBP1, MPP3, CTSC, GNL2, SLC31A1, COPS7B, GTF2E2, COX19, ANP32CP, WDR75, RPL6, KPNA2, RAET1L,
IQSEC3, TMEM181, CCDC137, WBP11, POLR1B, SEC61B, E2F6, SCO1, PPRC1, B3GLCT, COPE, SH2D5, ZBTB11, PRP4K, LAPTM4B, UBE2G2, GRIN3B, RPS6, BARD1, POGLUT2, SPANXC, PHF5A, PHC1, GTPBP6, PLEKHH1,
RABL2A, STK3, PTPN4, COQ2, RAB8A, TSPY1, H3C14, TPST1, MSH2, POLR3G, KIF21B, TMEM97, RINT1, THAP11, BTNL8, ZKSCAN2, ZXDA, SSX2IP, PPP1R12B, VCX3A, CDK5, BAHCC1, CLK4, PBK, TXNDC9,
TPST2, DUT, TRIM50, DDN, CHML, TRAP1, EIF3J, DPY19L1, POLR1E, EFL1, GPATCH8, TPMT, NKX3-1, SLC10A5, SPRR2D, ALKBH8, MAPKAP1, PDLIM7, FASTKD1, FOXD4, DOT1L, ALDH7A1, SYP, PSME3, PISD,
FAM9C, TFDP1, PLEKHG4, ATF4, HRNR, EWSR1, TTBK1, SDAD1, ILF3, PCNA, CDC5L, GCNT7, SLC39A10, BLM, TMEM52, ZNF675, VDAC3, FAM87B, TTLL9, ADSL, PCDHA2, UBAC1, KIF27, RHEB, OGFRL1,
CCDC14, NSD3, NUP133, LRRC37A, RPS23, ATM, HEATR1, TMEM132C, URM1, CCNF, MDC1, ERGIC3, GAPDH, IGHG4, RBBP4, CTNNBIP1, PRR12, ST13, ASAH2, EEIG2, ZBTB2, MRPS9, PFDN6, RSPH1, CNTROB,
ZNF679, GOT2, POLR1D, MYO15B, TRIM71, ZNF276, PGA3, MSH6, MAD2L2, ZKSCAN5, CCNA2, BIN3, DRC4, HMBS, RCE1, SERPINA11, BANF1, FLG, PSMC2, NFKBIA, CSTF1, MTPN, GDAP1, NT5DC4, USP14

Gene set: ZR7530
